GO term: constitutive heterochromatin formation
Species: Danio rerio
Database: Gene Ontology annotations
Description: The compaction of chromatin into heterochromatin, a conformation that is refractory to transcription and in that involves the methylation of histone H3K9. Constitutive heterochromatin cannot be converted back to euchromatin, the transcriptionally-active conformation.
Identifier: GO:0140719
Synonyms: constitutive heterochromatin assembly
Parent terms: is a heterochromatin formation
Child terms with annotated genes: DNA methylation-dependent constitutive heterochromatin formation (11); pericentric heterochromatin formation (2); transposable element silencing by heterochromatin formation (6)
Aspect: biological process
Evidence codes: IEA electronic annotation

Genes annotated directly (1):
- atrx (ATRX chromatin remodeler): involved in, IEA

Further genes annotated to more specific terms (14):
tdrd1, setdb1b, piwil1, atf7ip, mbd1b, suv39h1a, mbd1a, suz12a, suz12b, setdb1a, suv39h1b, tdrd5, piwil2, tdrd9
